CHD1
Homo sapiens, miEAA, miRTarBase mature

microRNAs (26):
- hsa-let-7b-5p
- hsa-let-7c-5p
- hsa-miR-130b-5p
- hsa-miR-194-5p
- hsa-miR-26a-5p
- hsa-miR-30a-5p
- hsa-miR-30b-5p
- hsa-miR-30c-5p
- hsa-miR-30d-5p
- hsa-miR-30e-5p
- hsa-miR-3194-5p
- hsa-miR-3613-3p
- hsa-miR-362-5p
- hsa-miR-4503
- hsa-miR-4691-3p
- hsa-miR-4700-3p
- hsa-miR-500b-5p
- hsa-miR-501-5p
- hsa-miR-548av-5p
- hsa-miR-548k
- hsa-miR-548n
- hsa-miR-570-3p
- hsa-miR-6792-5p
- hsa-miR-7849-3p
- hsa-miR-8054
- hsa-miR-98-5p
